Organism: Danio rerio
Source: Alliance of Genome Resources curated wild-type expression
Aspect: zebrafish anatomy

Genes expressed here (10):
- apoeb (apolipoprotein Eb): (Juvenile:Days 30-44, RNA in situ) PMID:16929533
- col1a1a (collagen, type I, alpha 1a): (Larval:Day 4, RNA in situ) PMID:26876635
- col6a1 (collagen, type VI, alpha 1): (Pharyngula:Prim-5, RNA in situ) PMID:31882701
- grhl1 (grainyhead like transcription factor 1): (Pharyngula:Prim-5, RNA in situ) PMID:19757382
- krt1-19e (keratin, type 1, 19e): (Pharyngula:Prim-5, RNA in situ) PMID:24400120; (Larval:Day 5, RNA in situ) PMID:24400120; 1 more
- perp (p53 apoptosis effector related to pmp22): (Pharyngula:Prim-5, RNA in situ) PMID:15529176
- ptch1 (patched 1): (Adult, RNA in situ) PMID:29630949
- rbp4 (retinol binding protein 4, plasma): (Juvenile:Days 30-44, RNA in situ) PMID:16929533; (Adult, RNA in situ) PMID:16929533
- shha (sonic hedgehog signaling molecule a): (Juvenile:Days 30-44, RNA in situ) PMID:15272389
- tp63 (tumor protein p63): (Hatching:Long-pec, immunohistochemistry) PMID:27240166; (Pharyngula:Prim-5, RNA in situ) PMID:15529176

Structure: epidermal basal stratum
Lower layer of the epidermis. Composed of a single layer of cells.  The major function of the basal stratum is to keep the epidermis attached to the underlying dermis by means of (hemidesmosomes attached to the basement membrane.
Identifier: ZFA:0001180
Synonyms: basal epidermal layer
Parent terms: is a anatomical entity; is a portion of tissue; part of epidermis
